Organism: Homo sapiens
Source: Human Phenotype Ontology gene annotations

Genes with this phenotype in their diseases (7):
- PUF60 (poly(U) binding splicing factor 60): 8q24.3 microdeletion syndrome (ORPHA:508488, occasional)
- FZD2 (frizzled class receptor 2): Autosomal dominant Robinow syndrome (ORPHA:3107, occasional)
- DVL1 (dishevelled segment polarity protein 1): Autosomal dominant Robinow syndrome (ORPHA:3107, occasional)
- DVL3 (dishevelled segment polarity protein 3): Autosomal dominant Robinow syndrome (ORPHA:3107, occasional)
- WNT5A (Wnt family member 5A): Autosomal dominant Robinow syndrome (ORPHA:3107, occasional)
- DIS3L2 (DIS3 like 3'-5' exoribonuclease 2): Perlman syndrome (ORPHA:2849, occasional)
- ASXL1 (ASXL transcriptional regulator 1): Bohring-Opitz syndrome (ORPHA:97297, frequent)

Phenotype: Naevus flammeus of the eyelid
Naevus flammeus localized in the skin of the eyelid.
Identifier: HP:0010733
Synonyms: Port-wine stain on eyelid
Parent terms: is a Nevus flammeus
